Disease: mitochondrial metabolism disease
Species: Caenorhabditis elegans
Database: Alliance of Genome Resources disease annotations
Description: An inherited metabolic disorder that involves mitochondrial metabolism dysfunction.
Identifier: DOID:700
Synonyms: Mitochondrial Disease; mitochondrial diseases; Mitochondrial Disorder; Mitochondrial Disorders; Mitochondrial Electron Transport Chain Deficiencies; Mitochondrial Respiratory Chain Deficiencies
Parent terms: is a inherited metabolic disorder
Child terms with annotated genes: Bjornstad syndrome (1); coenzyme Q10 deficiency disease (7); deafness-dystonia-optic neuronopathy syndrome (2); combined oxidative phosphorylation deficiency (51); multiple acyl-CoA dehydrogenase deficiency (4); mitochondrial complex I deficiency (43); mitochondrial complex II deficiency (5); ethylmalonic encephalopathy (1); hypomyelinating leukodystrophy 4 (1); mitochondrial DNA depletion syndrome (26); multiple mitochondrial dysfunctions syndrome (11); neurodevelopmental disorder with cardiomyopathy, spasticity, and brain abnormalities (1); neonatal severe encephalopathy with lactic acidosis and brain abnormalities (1); neurodevelopmental disorder with ataxia and brain abnormalities (1); mitochondrial Parkinson's disease (2); very long chain acyl-CoA dehydrogenase deficiency (1); developmental and epileptic encephalopathy 39 (1); mitochondrial pyruvate carrier deficiency (1); HMG-CoA synthase 2 deficiency (1); Wolfram syndrome 2 (1); mitochondrial complex III deficiency (12); mitochondrial complex V (ATP synthase) deficiency (8); sensory ataxic neuropathy, dysarthria, and ophthalmoparesis (1); optic atrophy 1 (1); GRACILE syndrome (1); Friedreich ataxia (1); pyruvate decarboxylase deficiency (9); pyruvate carboxylase deficiency disease (1); cytochrome-c oxidase deficiency disease (35); Leber hereditary optic neuropathy (10); Mitochondrial Cytopathy (44); Succinate-Coa Ligase Deficiency (2); Encephalopathy due to Defective Mitochondrial and Peroxisomal Fission (2); carbamoyl phosphate synthetase I deficiency disease (1)
Evidence codes: IEA electronic annotation; IMP mutant phenotype

Associated genes (39):
- ant-1.1 (ADP/ATP translocase): implicated, IMP PMID:18498090 | implicated via orthology, IEA based on sesB (Dme)
- ant-1.2 (ADP/ATP translocase): implicated via orthology, IEA based on sesB (Dme)
- ant-1.3 (ADP/ATP translocase): implicated via orthology, IEA based on sesB (Dme)
- ant-1.4 (ADP/ATP translocase): implicated via orthology, IEA based on sesB (Dme)
- atp-2 (ATP synthase subunit beta, mitochondrial): implicated via orthology, IEA based on ATP5F1B (Hsa)
- C14C10.1 (Phosphate carrier protein, mitochondrial): implicated via orthology, IEA based on PIC2 (Sce), SLC25A3 (Hsa)
- C33F10.12 (Phosphate carrier protein, mitochondrial): implicated via orthology, IEA based on PIC2 (Sce), SLC25A3 (Hsa)
- cpt-2 (Calponin-homology (CH) domain-containing protein;Choline/carnitine acyltransferase domain-containing protein): implicated via orthology, IEA based on CPT2 (Hsa)
- dars-2 (Aminoacyl-transfer RNA synthetases class-II family profile domain-containing protein): implicated via orthology, IEA based on DARS2 (Hsa)
- dhs-11 ((3R)-3-hydroxyacyl-CoA dehydrogenase;Estradiol 17-beta-dehydrogenase 8-like): implicated via orthology, IEA based on OAR1 (Sce)
- dhs-25 ((3R)-3-hydroxyacyl-CoA dehydrogenase): implicated via orthology, IEA based on OAR1 (Sce)
- F01G4.6 (Phosphate carrier protein, mitochondrial): implicated via orthology, IEA based on PIC2 (Sce), SLC25A3 (Hsa)
- glp-4 (Valine--tRNA ligase): implicated via orthology, IEA based on VAS1 (Sce)
- hadb-1 (putative 3-ketoacyl-CoA thiolase): implicated via orthology, IEA based on HADHB (Hsa)
- iars-2 (isoleucine--tRNA ligase): implicated via orthology, IEA based on ISM1 (Sce)
- isp-1 (Cytochrome b-c1 complex subunit Rieske, mitochondrial): implicated via orthology, IEA based on Uqcrfs1 (Mmu)
- K11H3.3 (Putative tricarboxylate transport protein, mitochondrial): implicated via orthology, IEA based on sea (Dme)
- lars-2 (leucine--tRNA ligase): implicated via orthology, IEA based on NAM2 (Sce)
- letm-1 (Mitochondrial proton/calcium exchanger protein): implicated via orthology, IEA based on MDM38 (Sce)
- lpd-5 (NADH dehydrogenase): implicated, IMP PMID:35551180
- mccc-2 (putative methylcrotonoyl-CoA carboxylase beta chain, mitochondrial): implicated via orthology, IEA based on MCCC2 (Hsa)
- mpc-1 (putative mitochondrial pyruvate carrier 1): implicated via orthology, IEA based on MPC1 (Sce)
- mrps-12 (Small ribosomal subunit protein uS12m): implicated via orthology, IEA based on tko (Dme)
- mtcu-1 (TrmE-type G domain-containing protein): implicated via orthology, IEA based on gtpbp3 (Dre)
- ndus-8 (putative NADH dehydrogenase): implicated, IMP PMID:35551180
- nduv-2 (putative NADH dehydrogenase): implicated, IMP PMID:31454791; IMP PMID:35551180
- nuaf-1 (putative complex I intermediate-associated protein 30, mitochondrial): implicated via orthology, IEA based on NdufAF1 (Dme)
- nuo-1 (NADH dehydrogenase): implicated, IMP PMID:35551180
- nuo-5 (NADH-ubiquinone oxidoreductase 75 kDa subunit, mitochondrial): implicated via orthology, IEA based on ND-75 (Dme) | implicated, IMP PMID:35551180
- polg-1 (DNA-directed DNA polymerase): implicated via orthology, IEA based on PolG1 (Dme)
- prx-10 (Peroxisome biogenesis factor 10;Tryptophan--tRNA ligase, mitochondrial): implicated via orthology, IEA based on MSW1 (Sce)
- R07E3.4 (ADP/ATP translocase): implicated via orthology, IEA based on sesB (Dme)
- sco-1 (Thioredoxin domain-containing protein): implicated, IMP PMID:35551180
- T05F1.8 (Phosphate carrier protein, mitochondrial): implicated via orthology, IEA based on PIC2 (Sce), SLC25A3 (Hsa)
- T18D3.9 (Mitochondrial inner membrane protein Mpv17): implicated via orthology, IEA based on SYM1 (Sce)
- Y37B11A.3 (Citrate transport protein): implicated via orthology, IEA based on sea (Dme)
- Y71F9B.2 (Phosphatidate cytidylyltransferase, mitochondrial): implicated via orthology, IEA based on TAM41 (Sce)
- ymel-1 (ATP-dependent zinc metalloprotease YME1 homolog): implicated via orthology, IEA based on YME1 (Sce)
- ZK470.1 (Mpv17-like protein 2): implicated via orthology, IEA based on SYM1 (Sce)

Further genes annotated to more specific terms (215):
aars-1, acdh-12, acdh-13, atp-1, atp-3, B0035.15, bcs-1, C16A3.5, C27H6.9, C39B5.6, C45B11.6, C47E12.2, C47G2.3, C53A5.17, ciao-1, cisd-1, cle-1, clk-1, coa-3, coa-5, coq-1, coq-2, coq-4, coq-5, coq-6,
coq-8, cox-10, cox-11, cox-15, cox-16, cox-18, cox-4, cox-5A, cox-5B, cox-6A, cox-6B, cri-3, crls-1, cua-1, cyc-1, ddl-3, ddp-1, dhs-22, dlat-1, dlat-2, dna-2, drp-1, ears-2, eat-3, ech-6,
ech-7, elac-2, etfa-1, etfb-1, ethe-1, exc-14, eya-1, F11C1.1, F17H10.1, F25B4.7, F25H9.7, F28C6.8, F32D8.5, F39H2.3, F42H10.2, F45G2.9, F45H10.2, F52C9.3, F53G2.12, F58F12.1, fars-2, fbxl-2, fdx-2, frh-1, gas-1,
gcsh-1, gcsh-2, gfm-1, gro-1, guk-1, har-1, hmg-5, hmgs-1, hpo-18, hsp-60, iscu-1, K02F3.2, K07C5.3, let-630, let-721, lias-1, lipt-1, lpl-1, lrpr-1, M04B2.4, mecr-1, mecr-2, mel-32, mev-1, mff-2,
mks-5, mma-1, mppb-1, mrpl-12, mrpl-39, mrpl-44, mrpl-49, mrps-14, mrps-16, mrps-18C, mrps-2, mrps-22, mrps-23, mrps-25, mrps-28, mrps-34, mrps-7, mtcu-2, mttu-1, nars-2, ndua-1, ndua-12, ndua-13, ndua-2, ndua-8,
ndub-10, ndub-11, ndub-3, ndub-7, ndub-8, nduc-2, nduf-2.2, nduf-6, nduf-7, nduf-9, nfs-1, nfu-1, nuaf-3, nuaf-5, nuaf-6, nuo-2, nuo-3, nuo-4, pck-1, pck-2, pdha-1, pdhb-1, pdp-1, pdr-1, pnpt-1,
prkl-1, pus-1, pyc-1, pyr-1, R04F11.5, R07E4.3, rnh-1.0, rnr-1, rnr-2, rom-5, rpom-1, sdha-1, sdha-2, sdhb-1, sdhd-1, sft-1, slc-25A10, slc-25A21, slc-25A26, slc-25A32, sod-2, sod-3, suca-1, sucl-1, sucl-2,
T02H6.11, T23B5.4, T27E9.2, taco-1, tars-1, tin-13, top-3A, trmt-10C.1, trx-2, tsfm-1, tufm-1, twnk-1, ucr-2.1, ucr-2.2, ucr-2.3, vars-1, W01A11.1, W04C9.2, wah-1, Y105E8A.11, Y116A8C.27, Y116A8C.30, Y119D3B.14, Y32H12A.7, Y38F2AR.3,
Y39B6A.3, Y39B6A.34, Y41D4A.6, Y53F4B.14, Y54G11A.9, Y62E10A.6, Y66D12A.7, Y67H2A.7, Y73B6BL.14, Y82E9BR.3, yars-2, ZC262.5, ZK1010.2, ZK616.2, ZK616.3
